negative regulation of pre-B cell receptor expression
Mus musculus, Gene Ontology annotations

Any process that stops, prevents or reduces the frequency, rate or extent of the process leading up to expression of the pre-B cell receptor on the surface of pre-B cells.

Identifier: GO:0140646
Parent terms: is a negative regulation of cellular process; is a negative regulation of developmental process
Regulates: negatively regulates pre-B cell receptor expression
Aspect: biological process
Evidence codes: IMP mutant phenotype

Genes annotated directly (1):
- Laptm5 (lysosomal-associated protein transmembrane 5): involved in, IMP (occurs in large pre-B-II cell) PMID:22949502
